Disease: lip disease
Species: Homo sapiens
Database: Alliance of Genome Resources disease annotations
Description: A mouth disease located in the lip.
Identifier: DOID:9297
Synonyms: disease of lips; lip diseases
Parent terms: is a mouth disease
Child terms with annotated genes: orofacial cleft (65); cheilitis (3); Lip Neoplasms (1); cleft lip (27); stomatitis (14)
Evidence codes: IEP expression pattern

Associated genes (2):
- CDKN1A (cyclin dependent kinase inhibitor 1A): marker, IEP PMID:17238970
- TP53 (tumor protein p53): marker, IEP PMID:17238970

Further genes annotated to more specific terms (79):
- ACSS2 (acyl-CoA synthetase short chain family member 2)
- ALX1 (ALX homeobox 1)
- AMOTL1 (angiomotin like 1)
- ARHGAP29 (Rho GTPase activating protein 29)
- AXIN2 (axin 2)
- B3GLCT (beta 3-glucosyltransferase)
- BMP4 (bone morphogenetic protein 4)
- CAPZB (capping actin protein of muscle Z-line subunit beta)
- CAST (calpastatin)
- CAT (catalase)
- CDC42 (cell division cycle 42)
- CDH1 (cadherin 1)
- CHUK (component of inhibitor of nuclear factor kappa B kinase complex)
- CLU (clusterin)
- COL11A2 (collagen type XI alpha 2 chain)
- COL21A1 (collagen type XXI alpha 1 chain)
- COL2A1 (collagen type II alpha 1 chain)
- COLEC11 (collectin subfamily member 11)
- CRISPLD2 (cysteine rich secretory protein LCCL domain containing 2)
- CTNND1 (catenin delta 1)
- CYB5A (cytochrome b5 type A)
- DLX4 (distal-less homeobox 4)
- FGF1 (fibroblast growth factor 1)
- FGFR1 (fibroblast growth factor receptor 1)
- FLNB (filamin B)
- FOXE1 (forkhead box E1)
- GDF6 (growth differentiation factor 6)
- GOLGB1 (golgin B1)
- GRHL3 (grainyhead like transcription factor 3)
- GSTM1 (glutathione S-transferase mu 1)
- GSTT1 (glutathione S-transferase theta 1)
- HFE (homeostatic iron regulator)
- HLA-A (major histocompatibility complex, class I, A)
- HLA-B (major histocompatibility complex, class I, B)
- HLA-DQB1 (major histocompatibility complex, class II, DQ beta 1)
- HOXA2 (homeobox A2)
- HSPD1 (heat shock protein family D (Hsp60) member 1)
- IL10 (interleukin 10)
- IRF6 (interferon regulatory factor 6)
- KDM1A (lysine demethylase 1A)
- KIF7 (kinesin family member 7)
- LOXHD1 (lipoxygenase homology PLAT domains 1)
- LRRC32 (leucine rich repeat containing 32)
- MAPRE2 (microtubule associated protein RP/EB family member 2)
- MEIS2 (Meis homeobox 2)
- MID1 (midline 1)
- MSX1 (msh homeobox 1)
- MTHFD1 (methylenetetrahydrofolate dehydrogenase, cyclohydrolase and formyltetrahydrofolate synthetase 1)
- MTHFR (methylenetetrahydrofolate reductase)
- MYH9 (myosin heavy chain 9)
- NECTIN1 (nectin cell adhesion molecule 1)
- NEDD4L (NEDD4 like E3 ubiquitin protein ligase)
- NFKBIZ (NFKB inhibitor zeta)
- NOG (noggin)
- PHYH (phytanoyl-CoA 2-hydroxylase)
- PIEZO2 (piezo type mechanosensitive ion channel component 2)
- POMT1 (protein O-mannosyltransferase 1)
- PRMT1 (protein arginine methyltransferase 1)
- RIPK4 (receptor interacting serine/threonine kinase 4)
- ROR2 (ROR family WNT receptor 2)
- SATB2 (SATB homeobox 2)
- SDC2 (syndecan 2)
- SIX2 (SIX homeobox 2)
- SLC19A1 (solute carrier family 19 member 1)
- SPECC1L (sperm antigen with calponin homology and coiled-coil domains 1 like)
- STAC3 (SH3 and cysteine rich domain 3)
- SUMO1 (small ubiquitin like modifier 1)
- TBX22 (T-box transcription factor 22)
- TFAP2A (transcription factor AP-2 alpha)
- TGFB1 (transforming growth factor beta 1)
- TGFBR2 (transforming growth factor beta receptor 2)
- TNF (tumor necrosis factor)
- TOX3 (TOX high mobility group box family member 3)
- TP63 (tumor protein p63)
- TRIM67 (tripartite motif containing 67)
- TRIM9 (tripartite motif containing 9)
- TUBB (tubulin beta class I)
- UFD1 (ubiquitin recognition factor in ER associated degradation 1)
- YAP1 (Yes1 associated transcriptional regulator)
